Organism: Homo sapiens
Source: Harmonizome dataset DISEASES Experimental Gene-Disease Association Evidence Scores
Set type: disease
Association: gene-disease associations by integrating evidence from experimental studies
Measurement: genetic association by data aggregation from genome-wide association and other genetic association studies

Genes (32):
- PRL (prolactin)
- TERT (telomerase reverse transcriptase)
- BARD1 (BRCA1 associated RING domain 1)
- LMO1 (LIM domain only 1)
- SHANK2 (SH3 and multiple ankyrin repeat domains 2)
- HACE1 (HECT domain and ankyrin repeat containing E3 ubiquitin protein ligase 1)
- TNFRSF6B (TNF receptor superfamily member 6b)
- PDE2A (phosphodiesterase 2A)
- LIN28B (lin-28 RNA binding posttranscriptional regulator B)
- PHLDB1 (pleckstrin homology like domain family B member 1)
- HSD17B12 (hydroxysteroid 17-beta dehydrogenase 12)
- EGFR (epidermal growth factor receptor)
- CSF1R (colony stimulating factor 1 receptor)
- TNPO3 (transportin 3)
- CHST9 (carbohydrate sulfotransferase 9)
- SLC35A3 (solute carrier family 35 member A3)
- SLC71A1 (solute carrier family 71 member 1)
- MTAP (methylthioadenosine phosphorylase)
- SSBP2 (single stranded DNA binding protein 2)
- LRRC31 (leucine rich repeat containing 31)
- CDKN2B (cyclin dependent kinase inhibitor 2B)
- TRMT13 (tRNA methyltransferase 13)
- SASS6 (SAS-6 centriolar assembly protein)
- ITGB8 (integrin subunit beta 8)
- TNFRSF21 (TNF receptor superfamily member 21)
- RGS3 (regulator of G protein signaling 3)
- PTGER4 (prostaglandin E receptor 4)
- KXD1 (KxDL motif containing 1)
- SMYD3 (SET and MYND domain containing 3)
- SLC8A1 (solute carrier family 8 member A1)
- MUC21 (mucin 21, cell surface associated)
- FBXO11 (F-box protein 11)

Set: nervous system cancer
An organ system cancer located_in the nervous sytem that affects the central or peripheral nervous system. (Human Disease Ontology, DOID_3093)
